PMC10204296-13578 2023 1034 MOESM16 ESM.xlsx-Black-ZNF671 ZNF671
Homo sapiens, Enrichr library Rummagene transcription factors

Study: PMC10204296
Set type: gene sets mined from supplementary tables of open-access papers
Resource: https://rummagene.com/

Genes (594):
A1BG, ABCC12, ABCC3, ABCG4, ABCG8, ACKR5, ACSL6, ACTC1, ACTR6, ACY3, ADAMTS15, ADCK1, ADCY4, ADCY9, ADGRB1, ADGRG3, ADORA1, ADORA3, ADPRHL1, ADRB3, AGO4, AGTR2, AGXT, ALG1, ALG1L2,
ALOX5, ANKH, ANKRD40CL, ANXA8, ANXA8L1, AOC3, APOA4, APOC2, APOC4, AREL1, ARHGAP1, ARHGAP29, ARHGEF9, ARPP21, ARSA, ARSK, ART4, ASPHD2, ATF7, ATP2B3, ATP5MC1, AVP, AVPR2, AZGP1, B3GALNT1,
B3GNT8, BAIAP2, BARX2, BIRC7, BLK, BMPR1B, BOC, BRD4, BRD7, BTNL2, BZW2, C1QTNF1, C8B, CA1, CA6, CACNA2D3, CACNA2D4, CACNB1, CACNG4, CADM3, CARD6, CASP8, CCDC142, CCDC22, CCDC33,
CCDC97, CCK, CCL19, CCL24, CCRL2, CD209, CD300C, CD3D, CD3E, CD6, CDA, CDC42EP1, CDC42SE2, CDCP2, CDK5R2, CDK5RAP1, CEACAM1, CEACAM5, CEACAM6, CEACAM7, CEBPD, CEP104, CHRNA9, CHURC1-FNTB, CISH,
CLCF1, CLCN2, CLDN6, CLIP2, CNDP1, CNKSR2, COL14A1, COL3A1, COPG1, COTL1, CPEB4, CPNE6, CPXM1, CPZ, CREB3L3, CRYGA, CSH1, CSH2, CSHL1, CSN2, CSPG4, CTF1, CTIF, CTNNA2, CUTA,
CXXC4, CYP1A1, CYP1A2, CYP4A11, CYP4A22, CYP8B1, DAB1, DCLK1, DDN, DDX59, DIO3, DLG4, DLL4, DLX5, DMXL2, DNAH2, DNAJB2, DNAJC18, DNAJC27, DNAJC9, DNASE2, DPAGT1, DRD2, DUOXA1, DYRK1B,
E2F1, EDA, EFNB3, EFTUD2, EGR1, EGR3, EIF1AX, EIF1AY, ELAPOR1, ELL2, ENTPD3, EPN3, ERCC2, ERG, ERN2, EVX1, EXOC3L4, EYA2, FADS2, FAM131B, FAM167A, FAM167B, FAM219A, FANCG, FEZF1,
FEZF2, FGB, FGF21, FGF6, FMOD, FNTB, FOSB, FOXN1, FOXN2, FZD8, GABRA3, GALNT5, GC, GCM1, GCNT3, GDAP1L1, GDF6, GH1, GH2, GIT2, GNAO1, GNAZ, GNG13, GNS, GPC3,
GPR119, GPR132, GPR137B, GPR21, GPR31, GPR68, GRAMD4, GRB7, GRID1, GRIN2A, GRIN3A, GTF2A1, GTF2IRD1, HAPLN4, HEG1, HFE, HIP1, HIVEP3, HMGA1, HMGCR, HOXA11, HOXB2, HOXB4, HOXC13, HOXD9,
HS3ST5, HS6ST1, HSF4, HTR1D, HTR3A, HTR5A, HTR7, HYAL1, IFNA1, IFNA10, IFNA13, IFNA14, IFNA16, IFNA17, IFNA2, IFNA21, IFNA4, IFNA5, IFNA6, IFNA7, IFNA8, IL10, IL11RA, IL1RAPL1, IL22RA2,
IMP4, IMPG2, INHBC, INKA2, INSM1, ITGB3, ITIH1, ITLN1, ITLN2, JAK3, JCHAIN, JMJD6, KCNA10, KCNA2, KCNA7, KCNB1, KCNF1, KCNH3, KCNJ11, KCNJ13, KCNK18, KERA, KIAA0408, KIAA0513, KIF12,
KIR2DL1, KIR2DL2, KIR2DL3, KIR2DL4, KIR2DL5A, KIR2DL5B, KIR2DP1, KIR2DS1, KIR2DS2, KIR2DS3, KIR2DS4, KIR2DS5, KIR3DL1, KIR3DL2, KIR3DL3, KIR3DP1, KIR3DS1, KLK12, KLK6, KRT33A, KRT35, KRT4, KRT82, KRT83, KRTAP1-1,
KRTAP1-3, KRTAP1-4, KRTAP1-5, KRTAP3-3, KRTAP9-2, KRTAP9-3, KRTAP9-4, KRTAP9-6, KRTAP9-7, KRTAP9-8, KRTAP9-9, LAD1, LDHD, LFNG, LIMK1, LIN28A, LMLN, LMO1, LMOD1, LRFN5, LRG1, MAPK4, MARCHF2, MBOAT7, MBP,
MDFI, MECP2, MEFV, MFAP4, MICAL1, MINDY2, MIP, MRGPRD, MRPL23, MTHFD2L, MUC17, MUC5AC, MYBBP1A, MYLK3, MYRF, NASP, NCAPD3, NCS1, NDST3, NENF, NEUROD1, NEUROD2, NLRP1, NME3, NOX1,
NPHS2, NPTX1, NPVF, NRBP2, NRG2, NRG3, NRXN2, NTNG1, NUDT12, NUP210, OCA2, OGDHL, OPALIN, OR11A1, OR13J1, OR2C1, OR2Z1, OR51E2, OR5D18, OR5T2, OR6K6, OR7A10, OR7A17, OR7C1, OR7C2,
OR7G3, OR8D1, OTX1, OVOL1, OXTR, P2RY12, P2RY13, P2RY2, PACSIN2, PALD1, PAQR5, PAX2, PBX2, PCDH10, PDCD1, PDE10A, PDE4B, PDE6C, PDIK1L, PDP2, PFDN6, PFKFB1, PGAP3, PGLYRP4, PGM3,
PGPEP1, PHKG1, PHOSPHO1, PIGQ, PIM1, PIP, PIPOX, PKP3, PLA2G2D, PLA2G4F, PLD5, PLPPR3, PLXND1, PNMA3, POGLUT2, POLR1A, PPEF2, PPFIA3, PPFIA4, PPP1R14D, PRDM11, PRKAB2, PRKN, PRRC2A, PRSS22,
PRSS57, PSD4, PSG1, PSG3, PSG4, PSG6, PSG7, PSG8, PSG9, PTAFR, PWP1, PYCR3, RAB37, RADIL, RARG, RASL10B, RASL11A, RASL12, RAVER1, RBP4, RBSN, RECK, RECQL, RGSL1, RHPN2,
RHPN2P1, RIMS3, RNASE2, RNASE3, RNF32, RNPEPL1, RPGRIP1, RPLP0, RPLP0P6, RPRD2, RTP4, RUSF1, S1PR4, SAFB, SBNO2, SCML2, SCTR, SDC1, SEC23B, SEL1L3, SELPLG, SENP1, SEPHS1, SERPINA9, SERPINB13,
SETD1A, SEZ6, SFRP5, SHC2, SHD, SHISA4, SIGLEC10, SIGLEC11, SIGLEC16, SIK3, SKAP2, SKI, SLAMF6, SLAMF7, SLC16A13, SLC16A6, SLC17A2, SLC17A3, SLC17A4, SLC22A6, SLC22A8, SLC25A25, SLC27A5, SLC29A2, SLC2A4,
SLC35F6, SLC36A1, SLC38A3, SLC46A1, SLC4A2, SLC4A3, SLC52A3, SLC5A5, SLC68A1, SLC6A17, SLC6A2, SLC6A7, SLC6A9, SLC7A3, SLC9A7, SLITRK5, SMAD7, SOCS6, SOX15, SPIDR, SPINK6, SPRR1A, SPTLC3, SSC5D, ST6GAL2,
ST8SIA1, STAR, STBD1, STRA6, TAAR5, TAF8, TBC1D13, TBC1D17, TBC1D22B, TBC1D30, TBKBP1, TBXAS1, TCIRG1, TCL1B, TCN2, TFCP2L1, THRSP, TIMP4, TIPE2, TLN2, TMC8, TMEM115, TMEM38A, TMEM63A, TNFRSF10A,
TNFRSF10B, TNFRSF10C, TNFRSF10D, TNFRSF11B, TNFRSF1A, TNN, TNRC6C, TOE1, TPSG1, TRA2A, TRAFD1, TRIM65, TRPC4, TRPM4, TSPEAR, TTYH1, UBOX5, UCP1, UCP3, UGT2A3, UNC93A, UPF3B, UPK2, USF1, USP21,
USP8, USPL1, VDAC1, VRK2, VSTM4, VWA5B2, WDR7, WNT5A, XDH, XRN2, ZBTB7C, ZDHHC11, ZDHHC11B, ZDHHC9, ZHX2, ZNF267, ZNF276, ZNF623, ZNF800
